Organism: Homo sapiens
Source: ChEA3 tissue library, hematopoietic
Content: genes co-expressed with the factor in samples of this tissue

Co-expressed genes (300):
PBX2, TSC22D4, PNPLA2, ANAPC2, DCAF15, FURIN, CHPF2, EIF4H, ATXN7L3, ATXN2L, HNRNPUL1, TRAF7, AKT1, LASP1, HNRNPL, ERF, MGAT4B, HNRNPUL2-BSCL2, ZNF598, PRR12, MARK2, PRRC2A, ARHGDIA, GANAB, RAB5C,
NELFB, MAZ, INPPL1, NEURL4, SDF4, SH3BP5L, MTA1, KDM5C, ZNF777, LAMP1, IRAK1, PLEKHM2, YBX1, ZNF768, KLF16, ARHGEF2, RALY, LDB1, CIC, NOP9, RAB35, HDGF, PIEZO1, FBRS, ACTN4,
ARL8A, NDOR1, NACC1, CNOT3, SCAF1, RP11-958N24.1, SENP3, FBXL19, CLCN7, SUN2, POM121, REXO1, DGKZ, APH1A, ISY1-RAB43, YKT6, ARFGAP1, PPP6R1, CSNK1G2, SRRM2, SF3A2, RPL6, GNB2, KLF13, TMEM259,
EEF2, GRK2, UBALD1, FLNA, ATN1, PPP1R9B, SART1, PPP3R1, LMF2, GSK3A, MTSS2, CHMP4B, SEC61A1, UBTF, DDX39B, ZNF865, PKD1P1, DNM2, WDTC1, GRK6, USP19, MYH9, ZBTB7B, RP11-1212A22.1, WASH5P,
LSM14B, CLPTM1, G6PD, ACADVL, U2AF2, HDAC10, DNAJC5, ELK1, ABHD17A, MBD6, BAG6, HNRNPK, CLASRP, CAPN15, SCRIB, ZBTB12, SCYL1, SBNO2, SF1, CALM3, RAB40C, RP11-343C2.11, DYNLL2, ZDHHC8, PCNX3,
SLC4A2, PTBP1, GRINA, ACIN1, CENPB, DLST, LRFN4, ATP1A1, SLC75A1, ELF4, TELO2, RPS2, OGFR, FZR1, BRD2, DVL1, MTA2, NFE2L1, INO80E, PKN1, ESRRA, PLXND1, EIF4G1, POLR2A, ATP2A2,
KMT2D, ZNF219, PLPPR2, HNRNPUL2, SPI1, RPS24, TLE5, HSF1, ZYX, ZNF316, TPT1, PGAP6, PPP1R12C, FMNL1, PTPN23, NCOR2, RPL7A, TNRC18, P4HB, RBM42, NSMF, CICP14, HIRA, IMPDH1, EFHD2,
KHSRP, DGCR2, BTBD2, TMEM129, RPL22, SNRNP70, MID1IP1, SBF1, OS9, APLP2, AC005943.2, DAZAP1, PCBP1, CTC-281F24.5, ZNF512B, MAP7D1, USF2, RPL23AP42, DLG4, TRAPPC14, CHD3, NUMA1, TMEM164, RPL26, LTB4R2,
NUCB1, RPS2P5, RP11-5A19.5, RNF166, ACAP3, KCNAB2, LENG8, MXD4, TAF15, WDR81, QSOX1, FASTK, ZC3H3, SLC2A4RG, PHRF1, TAOK2, MAF1, VAT1, GNB1, INTS1, CAPN1, LRCH4, PPAN-P2RY11, SF3A1, TET3,
CITED2, CLSTN1, PNPLA6, TBC1D9B, GNAI2, DDX54, EHBP1L1, OSBPL5, MAPK8IP3, UBE2M, ABHD16B, SLC36A1, CCDC188, LZTS2, EMD, USP20, ZNF646, USP5, TTLL12, MOGS, PPDPF, SYNGAP1, PPTC7, TLN1, SKIC2,
ILF3, SREBF1, SRCAP, SSH3, TEPSIN, PARP10, MAST2, FKBP8, PREX1, SZRD1, CPSF7, TGOLN2, SH3GLB2, AP3D1, FAM168B, ATP13A1, PSMD3, SND1, ADD1, CDK16, PACS1, BLTP2, SLC39A7, NBEAL2, IDUA,
DPP7, LEMD2, EIF4A1, MTCH1, PER1, CCAR2, SAFB, CAPNS1, RHOT2, NUP210, CDKN1B, FOXO4, RIN3, GTPBP1, HDLBP, SRRT, RASGRP2, NOP53, SLC38A10, SMG5, ARHGAP33, ARHGEF1, MAPKAPK2, PHC2, NRROS

Transcription factor: THRA (thyroid hormone receptor alpha)
